Organism: Rattus norvegicus
Source: Rat Genome Database disease ontology annotations
Evidence codes: ISO sequence orthology

Genes annotated directly (1):
- Gpx1 (glutathione peroxidase 1): ISO from CTD PMID:34082047

Further genes annotated to more specific terms (16):
- Asph (aspartate-beta-hydroxylase)
- Cacna1s (calcium voltage-gated channel subunit alpha1 S)
- Cacng1 (calcium voltage-gated channel auxiliary subunit gamma 1)
- Casq1 (calsequestrin 1)
- Chrna1 (cholinergic receptor nicotinic alpha 1 subunit)
- Chrnd (cholinergic receptor nicotinic delta subunit)
- Chrng (cholinergic receptor nicotinic gamma subunit)
- Hsp90aa1 (heat shock protein 90 alpha family class A member 1)
- Myh3 (myosin heavy chain 3)
- Pygm (glycogen phosphorylase, muscle associated)
- Ryr1 (ryanodine receptor 1)
- Slc22a12 (solute carrier family 22 member 12)
- Slc8a3 (solute carrier family 8 member A3)
- Stac3 (SH3 and cysteine rich domain 3)
- Trpc1 (transient receptor potential cation channel, subfamily C, member 1)
- Trpv1 (transient receptor potential cation channel, subfamily V, member 1)

Disease: Hyperthermia
An abnormal elevation of body temperature, usually as a result of inability to regulate core body temperature due to non-pathologic factors. (MESH)
Identifier: DOID:9006553
Synonyms: Hyperpyrexia; Hyperpyrexias
Parent terms: is a Heat Stress Disorders; is a Body Temperature Changes
Child terms with annotated genes: malignant hyperthermia (16)
